# PMC2779485-pone.0008075.s005.doc-0-Human MFH Geneset 1 FOXP1

Organism: Homo sapiens
Source: Enrichr library Rummagene transcription factors
Set type: gene sets mined from supplementary tables of open-access papers
Resource: https://rummagene.com/

Genes (27):
CMPK1 CREB3L1 CCNH CLIC1 DRAP1 CKS2 CYCS CCNB1 COMT CORO1C DAP CENPA CFL1 DR1 CGGBP1 CDC20 CENPE CEBPB CDC45 CEP55 DEPDC1 CDCA8 CCNB2 CDR2 DEK
CRKL COPG1

Study: PMC2779485
